BMP2K
Homo sapiens, miEAA, NPInter mature

microRNAs (35):
- hsa-miR-1185-5p
- hsa-miR-1224-3p
- hsa-miR-1260a
- hsa-miR-1260b
- hsa-miR-1271-5p
- hsa-miR-1304-5p
- hsa-miR-1305
- hsa-miR-147b-3p
- hsa-miR-183-3p
- hsa-miR-188-3p
- hsa-miR-18a-3p
- hsa-miR-18b-3p
- hsa-miR-19a-3p
- hsa-miR-19b-1-5p
- hsa-miR-224-3p
- hsa-miR-3065-3p
- hsa-miR-3156-5p
- hsa-miR-3159
- hsa-miR-421
- hsa-miR-4272
- hsa-miR-4282
- hsa-miR-448
- hsa-miR-4735-3p
- hsa-miR-495-3p
- hsa-miR-513a-3p
- hsa-miR-520d-3p
- hsa-miR-524-3p
- hsa-miR-539-5p
- hsa-miR-541-3p
- hsa-miR-548k
- hsa-miR-580-3p
- hsa-miR-633
- hsa-miR-7-1-3p
- hsa-miR-7-2-3p
- hsa-miR-96-3p
